cellular response to vitamin E (GO:0071306)
Rattus norvegicus, miEAA, GO Annotations indirect mature

microRNAs (2):
- rno-miR-27a-5p
- rno-miR-29b-3p
